Gene set: PMC7808269 F4
Species: Homo sapiens
Database: Enrichr library PFOCR Pathways 2023
Study: PMC7808269
Set type: genes read from a pathway figure of a published paper
Resource: https://pfocr.wikipathways.org/

Genes (59):
- ARAP3 (ArfGAP with RhoGAP domain, ankyrin repeat and PH domain 3)
- ARG1 (arginase 1)
- CCL12
- CCL2 (C-C motif chemokine ligand 2)
- CCL22 (C-C motif chemokine ligand 22)
- CCL3 (C-C motif chemokine ligand 3)
- CCL3L3 (C-C motif chemokine ligand 3 like 3)
- CCL4 (C-C motif chemokine ligand 4)
- CCL5 (C-C motif chemokine ligand 5)
- CCND1 (cyclin D1)
- CD40 (CD40 molecule)
- CD72 (CD72 molecule)
- CEBPB (CCAAT enhancer binding protein beta)
- CEBPD (CCAAT enhancer binding protein delta)
- CLEC12A (C-type lectin domain family 12 member A)
- CLTA (clathrin light chain A)
- CORO1A (coronin 1A)
- CSF3R (colony stimulating factor 3 receptor)
- CXCL10 (C-X-C motif chemokine ligand 10)
- CXCL2 (C-X-C motif chemokine ligand 2)
- CXCL3 (C-X-C motif chemokine ligand 3)
- CXCL5 (C-X-C motif chemokine ligand 5)
- CXCL6 (C-X-C motif chemokine ligand 6)
- CXCR4 (C-X-C motif chemokine receptor 4)
- CYP11A1 (cytochrome P450 family 11 subfamily A member 1)
- DDIT3 (DNA damage inducible transcript 3)
- DPP4 (dipeptidyl peptidase 4)
- FABP4 (fatty acid binding protein 4)
- FBXO32 (F-box protein 32)
- FGR (FGR proto-oncogene, Src family tyrosine kinase)
- FPR1 (formyl peptide receptor 1)
- FPR2 (formyl peptide receptor 2)
- GGT5 (gamma-glutamyltransferase 5)
- GPR18 (G protein-coupled receptor 18)
- HPGDS (hematopoietic prostaglandin D synthase)
- IL6 (interleukin 6)
- ISG15 (ISG15 ubiquitin like modifier)
- LTA (lymphotoxin alpha)
- MARCO (macrophage receptor with collagenous structure)
- MEFV (MEFV innate immunity regulator, pyrin)
- MMP9 (matrix metallopeptidase 9)
- NFKB2 (nuclear factor kappa B subunit 2)
- NMI (N-myc and STAT interactor)
- PTPRJ (protein tyrosine phosphatase receptor type J)
- RASGRP4 (RAS guanyl releasing protein 4)
- S100A4 (S100 calcium binding protein A4)
- S100A8 (S100 calcium binding protein A8)
- S100A9 (S100 calcium binding protein A9)
- SIGLEC9 (sialic acid binding Ig like lectin 9)
- SIGLECE
- SLAMF8 (SLAM family member 8)
- STAP1 (signal transducing adaptor family member 1)
- TNF (tumor necrosis factor)
- TNFSF4 (TNF superfamily member 4)
- TREM1 (triggering receptor expressed on myeloid cells 1)
- TREX1 (three prime repair exonuclease 1)
- TUBA1A (tubulin alpha 1a)
- VCAM1 (vascular cell adhesion molecule 1)
- VLDLR (very low density lipoprotein receptor)
